Gene set: unstructured
Species: Homo sapiens
Database: Harmonizome dataset GeneRIF Biological Term Annotations
Set type: biological term
Association: gene-biological term associations from literature-supported statements describing functions of genes
Measurement: association by literature curation

Genes (62):
AGO3, AGTRAP, APC, APEX1, APOC2, BACH2, BCL2, CALM1, CBY1, CCL21, CD4, CD8A, CETN2, CFTR, CNP, COMP, CRY2, CTNNB1, ELN, EP300, ESR1, FKBP8, GFER, HABP4, HNRNPC,
HSPB1, LBR, LCK, LMO4, LYZ, MAPT, MECP2, MFGE8, NAA10, NELFE, NPPB, OVOL1, OVOL2, OVOL3, PCBP1, PIN1, PITPNC1, PPP3CA, PRC1, PTBP1, RTN4, SAA1, SNCA, SOS1, SOST,
SPP1, STK4, TH, TP53, TTK, TTN, TTR, U2AF1, U2AF2, UBE2C, YWHAQ, YWHAZ
